# Porokeratosis disseminated superficial actinic 1

Organism: Homo sapiens
Source: Enrichr library Rare Diseases AutoRIF Gene Lists
Set type: genes associated with a disease
Resource: https://amp.pharm.mssm.edu/geneshot/

Genes (27):
- MVK (mevalonate kinase)
- ITCH (itchy E3 ubiquitin protein ligase)
- PRDM4 (PR/SET domain 4)
- PWP1 (PWP1 homolog, endonuclein)
- GNG12 (G protein subunit gamma 12)
- NMS (neuromedin S)
- ATP2C1 (ATPase secretory pathway Ca2+ transporting 1)
- ASCL4 (achaete-scute family bHLH transcription factor 4)
- MAL (mal, T cell differentiation protein (MAL blood group))
- IL12RB2 (interleukin 12 receptor subunit beta 2)
- CMKLR1 (chemerin chemokine-like receptor 1)
- SSH1 (slingshot protein phosphatase 1)
- REN (renin)
- TXNRD1 (thioredoxin reductase 1)
- SLC17A9 (solute carrier family 17 member 9)
- RPE65 (retinoid isomerohydrolase RPE65)
- LAT (linker for activation of T cells)
- GADD45A (growth arrest and DNA damage inducible alpha)
- CPM (carboxypeptidase M)
- NOTCH1 (notch receptor 1)
- DSP (desmoplakin)
- TP53 (tumor protein p53)
- CNP (2',3'-cyclic nucleotide 3' phosphodiesterase)
- NEGR1 (neuronal growth regulator 1)
- SART3 (spliceosome associated factor 3, U4/U6 recycling protein)
- CRY1 (cryptochrome circadian regulator 1)
- ITGB3BP (integrin subunit beta 3 binding protein)
